Organism: Homo sapiens
Source: Gene Ontology annotations
Aspect: molecular function
Evidence codes: EXP inferred from experiment; IBA biological aspect of ancestor; IC inferred by curator; IDA direct assay; IEA electronic annotation; IMP mutant phenotype; ISS sequence or structural similarity; NAS non-traceable author statement; TAS traceable author statement

Genes annotated directly (85):
- AXL: enables, EXP PMID:22327215; EXP PMID:28076778; IEA
- TTBK1: enables, IDA (has input MAPT) PMID:16923168
- BLK: enables, IDA PMID:30356214; TAS PMID:7845672; IEA
- CLK1: enables, ISS; IBA; IEA
- EPHB2 (EPH receptor B2): enables, IEA; ISS; ISS (has input GRIN1)
- YES1: enables, EXP PMID:10861086; EXP PMID:11448999; EXP PMID:12923167; EXP PMID:1381360; 7 more
- JAK3: enables, IMP (directly positively regulates DNA-binding transcription factor activity) PMID:18250158; IDA (part of interleukin-9-mediated signaling pathway; occurs in extrinsic component of cytoplasmic side of plasma membrane) PMID:18829468; IDA (directly positively regulates DNA-binding transcription factor activity) PMID:18829468; IDA (occurs in extrinsic component of plasma membrane) PMID:7973658; 5 more
- ROR2 (ROR family WNT receptor 2): enables, EXP PMID:17717073; IEA
- FES: enables, IDA PMID:11509660; EXP PMID:2656706; TAS; IEA; 1 more
- BTK: enables, EXP PMID:11606584; TAS PMID:11913944; IDA (part of positive regulation of NLRP3 inflammasome complex assembly; has input NLRP3) PMID:34554188; EXP PMID:7518558; 2 more
- MTOR: enables, IDA (has input INSR; part of TORC2 signaling) PMID:26584640; IDA (has input IGF1R; part of TORC2 signaling) PMID:26584640; IEA
- TYK2: enables, IDA PMID:10542297; EXP PMID:1386289; EXP PMID:7526154; TAS (part of interleukin-23-mediated signaling pathway; directly positively regulates DNA-binding transcription factor activity) PMID:7528775; 4 more
- FGR: enables, EXP PMID:10861086; EXP PMID:16921024; TAS PMID:3003578; IDA PMID:7519620; 2 more
- HCK: enables, IMP PMID:10092522; EXP PMID:10861086; EXP PMID:16921024; TAS PMID:3496523; 2 more
- NTRK1: enables, EXP PMID:1281417; IDA PMID:2927393; IEA
- TTN (titin): enables, IDA PMID:18765796
- TEK: enables, EXP PMID:14665640; EXP PMID:15851516; IEA
- DYRK1A: enables, EXP PMID:20981014; EXP PMID:22998443; EXP PMID:23665168; EXP PMID:24239188; 2 more
- JAK1: enables, IDA (occurs in plasma membrane; directly positively regulates DNA-binding transcription factor activity) PMID:10702271; IDA (part of interleukin-13-mediated signaling pathway; directly positively regulates DNA-binding transcription factor activity) PMID:10702271; EXP PMID:10825200; EXP PMID:1386289; 14 more
- TYRO3: enables, IDA PMID:7537495; IEA
- STK16: enables, IDA PMID:10364453; IEA
- EPHA4 (EPH receptor A4): enables, IEA; ISS (part of negative regulation of translation; has input CAPRIN1; directly positively regulates signaling adaptor activity) PMID:31439799
- KIT: enables, TAS PMID:1717985; TAS; IEA
- SRMS: enables, IDA PMID:23822091; EXP PMID:25897081; IDA PMID:29496907; IDA (has input OTUB1; part of positive regulation of TORC1 signaling) PMID:35927303; 1 more
- ERBB2: enables, IDA PMID:12000754; EXP PMID:21454582; IDA (has input ERBB3; has input ERBB2) PMID:7556068; TAS; 1 more
- RIPK2: enables, EXP PMID:21123652; IEA
- PKN2: enables, TAS
- PKM: enables, EXP PMID:22306293; IDA (has input STAT3; part of positive regulation of transcription by RNA polymerase II; occurs in nucleus) PMID:22306293; EXP PMID:24120661; IDA (has input STAT3; part of positive regulation of transcription by RNA polymerase II; occurs in nucleus) PMID:24120661; 1 more
- LCK: enables, EXP PMID:12923167; EXP PMID:1381360; EXP PMID:18697750; IDA PMID:214242; 10 more
- ZAP70: enables, NAS PMID:1423621; IDA (directly positively regulates signaling receptor complex adaptor activity) PMID:15292186; NAS PMID:8613493; TAS; 2 more
- TTK: enables, TAS PMID:7737118; IEA
- MAP2K2: enables, EXP PMID:10409742; IEA
- ERBB4: enables, IDA PMID:18334220; IEA
- LYN: enables, IDA PMID:10748115; EXP PMID:10861086; EXP PMID:11110698; EXP PMID:11358993; 21 more
- CAMKK2: enables, TAS PMID:11395482
- PKDCC: enables, EXP PMID:25171405; IEA
- BCR (BCR activator of RhoGEF and GTPase): enables, TAS
- LTK: enables, EXP PMID:10445845; EXP PMID:30061385; EXP PMID:34819663; EXP PMID:7650032; 4 more
- CSK: enables, EXP PMID:1639064; TAS PMID:1945408; EXP PMID:7683130; EXP PMID:9281320; 2 more
- IGF1R (insulin like growth factor 1 receptor): enables, IDA PMID:11162456; EXP PMID:11694888; IMP PMID:11884589; EXP PMID:19041240; 3 more
- MET: enables, NAS PMID:3325883; TAS; IEA
- RET (ret proto-oncogene): enables, EXP PMID:24560924; EXP PMID:28846099; TAS PMID:7824936; IEA
- ABL2: enables, IDA PMID:15886098; IMP PMID:22810897; TAS; IEA; 1 more
- SRC: enables, EXP PMID:10861086; EXP PMID:11448999; EXP PMID:12923167; EXP PMID:1381360; 25 more
- MAP2K3: enables, EXP PMID:8622669; IEA
- FLT3: enables, TAS; IEA
- FGFR1 (fibroblast growth factor receptor 1): enables, EXP PMID:1379697; EXP PMID:15117958; EXP PMID:18480409; EXP PMID:19224897; 4 more
- FRK: enables, EXP PMID:19345329; IDA (directly positively regulates protein-macromolecule adaptor activity) PMID:35723276; IEA
- WEE1: enables, IDA (has input CDK1) PMID:7743995; TAS PMID:7774574; EXP PMID:8348613; IDA (has input CDK1) PMID:8428596; 3 more
- MUSK: enables, EXP PMID:25029443; IEA; ISS
- JAK2: enables, IDA (part of interleukin-23-mediated signaling pathway; occurs in cytoplasmic side of plasma membrane; has input IL23R; directly positively regulates DNA-binding transcription factor activity) PMID:12023369; EXP PMID:15143187; IDA (has input GHR; part of growth hormone receptor signaling pathway via JAK-STAT) PMID:15690087; EXP PMID:16174768; 15 more
- BAZ1B (bromodomain adjacent to zinc finger domain 1B): enables, EXP PMID:19092802; IEA
- DYRK3: enables, EXP PMID:23415227; EXP PMID:29634919; EXP PMID:29973724; EXP PMID:9748265; 1 more
- INSR (insulin receptor): enables, EXP PMID:18278056; IDA (has input IRS1) PMID:38056462; IMP PMID:7537849; IDA PMID:8496180; 2 more
- FGFR3 (fibroblast growth factor receptor 3): enables, IDA (has input FGFR3) PMID:11294897; IEA
- FER: enables, TAS PMID:2725517; IEA; IBA
- TNK1: enables, IDA PMID:10873601; IEA; IBA
- PTK2B: enables, IDA PMID:12771146; TAS PMID:8939945; IEA
- EPHA7 (EPH receptor A7): enables, IEA; ISS
- FLT1: enables, EXP PMID:9299537; IEA
- EIF2AK3: enables, ISS; IEA
- LMTK1: enables, IEA; IBA
- ABL1: enables, TAS PMID:10391249; IDA (has input PRKCD; part of cellular response to hydrogen peroxide; part of positive regulation of protein kinase C activity) PMID:10713049; IDA (has input PAK2; part of intracellular signal transduction) PMID:11121037; IDA PMID:12944467; 13 more
- FLT4: enables, EXP PMID:7898938; IEA
- ROS1: enables, EXP PMID:11094073; IDA PMID:16885344; IEA
- CHKA: enables, EXP PMID:34077757; IDA (has input PLIN2; has input PLIN3) PMID:34077757; IEA
- FGFR4 (fibroblast growth factor receptor 4): enables, EXP PMID:18670643; IEA
- NTRK2: enables, EXP PMID:15494731; IEA
- RPS6KA5: enables, IDA PMID:9873047
- MATK: enables, TAS PMID:7530249; IEA
- ALK: enables, EXP PMID:30061385; EXP PMID:34819673; IDA PMID:9174053; TAS; 1 more
- PTK6: enables, EXP PMID:12121988; EXP PMID:16568091; EXP PMID:18719096; EXP PMID:18829532; 10 more
- ERBB3: enables, EXP PMID:20351256
- CSF1R (colony stimulating factor 1 receptor): enables, TAS PMID:23392676; IEA
- PDGFRB (platelet derived growth factor receptor beta): enables, IDA PMID:1653029; IEA
- SYK: enables, EXP PMID:10648173; EXP PMID:17993265; EXP PMID:18818202; EXP PMID:22041900; 12 more
- DYRK2: enables, IDA PMID:9748265; IEA
- KDR: enables, EXP PMID:10037737; IDA PMID:10037737; EXP PMID:10102632; EXP PMID:15962004; 3 more
- FYN: enables, EXP PMID:10861086; EXP PMID:11005864; EXP PMID:11110698; EXP PMID:11162638; 28 more
- PTK2: enables, EXP PMID:10655584; EXP PMID:12235133; EXP PMID:12391143; EXP PMID:14676198; 3 more
- EGFR (epidermal growth factor receptor): enables, IMP PMID:14702346; EXP PMID:15374980; TAS PMID:16076471; IDA PMID:17115032; 10 more
- FGFR2 (fibroblast growth factor receptor 2): enables, EXP PMID:16844695; NAS PMID:1697263; EXP PMID:18056630; EXP PMID:19410646; 2 more
- TNK2: enables, EXP PMID:10652228; EXP PMID:16257963; EXP PMID:16472662; IDA PMID:18993068; 3 more
- BMX: enables, TAS PMID:7970727; IEA
- TXK: enables, EXP PMID:17177976; IEA

Genes annotated directly: enables, IEA (35):
- MAP2K5
- EPHA8 (EPH receptor A8)
- MELK
- ITK
- NTRK3
- EPHB4 (EPH receptor B4)
- EPHB1 (EPH receptor B1)
- DDR1
- PRKCD
- EIF2AK2
- DSTYK
- TESK1
- DYRK1B
- MAP2K1
- TEC
- MST1R (macrophage stimulating 1 receptor)
- EPHA1 (EPH receptor A1)
- MAP2K4
- EPHA6 (EPH receptor A6)
- MAP2K6
- MAP2K7
- EPHA3 (EPH receptor A3)
- EPHA2 (EPH receptor A2)
- ROR1 (ROR family WNT receptor 1)
- STYK1
- INSRR (insulin receptor related receptor)
- EPHA5 (EPH receptor A5)
- PDGFRA (platelet derived growth factor receptor alpha)
- EPHB3 (EPH receptor B3)
- TESK2
- PBK
- TIE1
- DDR2
- MERTK
- DYRK4

Genes annotated directly: enables, IBA; IEA (4):
CLK2, CLK3, CLK4, WEE2

Genes annotated directly: enables, IBA (4):
- HIPK1
- HIPK2
- HIPK3
- HIPK4

Shown not to apply (3):
- RYK: enables, IDA PMID:10454588
- ERBB3 : enables, IDA PMID:7556068
- TWF1 (twinfilin actin binding protein 1): enables, IDA PMID:10406962

Complexes and other annotated entities (39):
- INSR, insulin receptor complex: enables, NAS PMID:26027733
- INSR-IGF1R, hybrid insulin receptor complex: enables, NAS PMID:35660159
- Insulin-like growth factor 1 receptor complex: enables, NAS PMID:31594955
- Interferon alpha receptor-ligand complex, IFNA1 variant: enables, NAS PMID:30936491
- Interferon alpha receptor-ligand complex, IFNA10 variant: enables, NAS PMID:30936491
- Interferon alpha receptor-ligand complex, IFNA14 variant: enables, NAS PMID:30936491
- Interferon alpha receptor-ligand complex, IFNA16 variant: enables, NAS PMID:30936491
- Interferon alpha receptor-ligand complex, IFNA17 variant: enables, NAS PMID:30936491
- Interferon alpha receptor-ligand complex, IFNA2 variant: enables, NAS PMID:30936491
- Interferon alpha receptor-ligand complex, IFNA21 variant: enables, NAS PMID:30936491
- Interferon alpha receptor-ligand complex, IFNA4 variant: enables, NAS PMID:30936491
- Interferon alpha receptor-ligand complex, IFNA5 variant: enables, NAS PMID:30936491
- Interferon alpha receptor-ligand complex, IFNA6 variant: enables, NAS PMID:30936491
- Interferon alpha receptor-ligand complex, IFNA7 variant: enables, NAS PMID:30936491
- Interferon alpha receptor-ligand complex, IFNA8 variant: enables, NAS PMID:30936491
- Interferon beta receptor-ligand complex: enables, NAS PMID:30936491
- Interferon epsilon receptor-ligand complex: enables, NAS PMID:30936491
- Interferon gamma receptor-ligand complex: enables, NAS PMID:15864272
- Interferon kappa receptor-ligand complex: enables, NAS PMID:30936491
- Interferon lambda receptor-ligand complex, IFNL1 variant: enables, NAS PMID:30936491
- Interferon lambda receptor-ligand complex, IFNL2 variant: enables, NAS PMID:30936491
- Interferon lambda receptor-ligand complex, IFNL3 variant: enables, NAS PMID:30936491
- Interferon lambda receptor-ligand complex, IFNL4 variant: enables, NAS PMID:30936491
- Interferon omega receptor-ligand complex: enables, NAS PMID:30936491
- Interleukin-13 receptor-ligand alpha 1 complex: enables, IDA PMID:18243101
- Interleukin-15 receptor-ligand complex: enables, NAS PMID:23104097
- Interleukin-2 receptor-ligand complex: enables, NAS PMID:22446627
- Interleukin-21 receptor-ligand complex: enables, NAS PMID:17938255
- Interleukin-27 receptor-ligand complex: enables, NAS PMID:18424756
- Interleukin-3 receptor-ligand complex: enables, NAS PMID:10851052
- Interleukin-4 receptor-ligand type-1 complex: enables, IDA PMID:18243101
- Interleukin-4 receptor-ligand type-2 complex: enables, IDA PMID:18243101
- Interleukin-5 receptor-ligand complex: enables, NAS PMID:9516124
- Interleukin-6 sIL6R-mIL6ST receptor-ligand trans-signalling complex: enables, IDA PMID:31101051
- Interleukin-6 sIL6R-sIL6ST buffering receptor-ligand complex: enables, NAS PMID:30279168
- Interleukin-6-mIL6R-mIL6ST receptor-ligand classical signalling complex: enables, IDA PMID:31101051
- Interleukin-7 mIL7R-IL2RG receptor-ligand signalling complex: enables, NAS PMID:19141282
- Membrane bound interleukin-6 mIL6R receptor-ligand cluster-signalling complex: enables, IDA PMID:31101051
- WICH chromatin remodelling complex: enables, IMP PMID:19092802

Further genes annotated to more specific terms (12):
- CRIM1 (cysteine rich transmembrane BMP regulator 1)
- EFEMP1 (EGF-like fibulin extracellular matrix protein 1)
- EFNA3 (ephrin A3)
- EFNA4 (ephrin A4)
- EFNB3 (ephrin B3)
- EPHA10 (EPH receptor A10)
- EPHB6 (EPH receptor B6)
- FGFRL1 (fibroblast growth factor receptor like 1)
- NRP1 (neuropilin 1)
- NRP2 (neuropilin 2)
- PDGFRL (platelet derived growth factor receptor like)
- PEAK1

GO term: protein tyrosine kinase activity
Catalysis of the reaction: ATP + a protein tyrosine = ADP + protein tyrosine phosphate.
Identifier: GO:0004713
Synonyms: protein-tyrosine kinase activity
Parent terms: is a protein kinase activity
Child terms with annotated genes: transmembrane receptor protein tyrosine kinase activity (60); non-membrane spanning protein tyrosine kinase activity (48); histone H3Y41 kinase activity (1); histone H2AXY142 kinase activity (1)
